# endocytosis (GO:0006897)

Organism: Homo sapiens
Source: miEAA, GO Annotations indirect mature

microRNAs (1189):
hsa-let-7a-2-3p hsa-let-7a-3p hsa-let-7a-5p hsa-let-7b-3p hsa-let-7b-5p hsa-let-7c-5p hsa-let-7d-5p hsa-let-7e-5p hsa-let-7f-1-3p hsa-let-7f-2-3p hsa-let-7f-5p hsa-let-7g-3p hsa-let-7g-5p hsa-let-7i-5p hsa-miR-1-3p hsa-miR-100-5p hsa-miR-101-3p hsa-miR-101-5p hsa-miR-103a-3p hsa-miR-106a-5p hsa-miR-106b-5p hsa-miR-107 hsa-miR-10a-5p hsa-miR-10b-5p hsa-miR-1178-3p
hsa-miR-1180-5p hsa-miR-1184 hsa-miR-1185-1-3p hsa-miR-1185-2-3p hsa-miR-1185-5p hsa-miR-1197 hsa-miR-1199-5p hsa-miR-1205 hsa-miR-1207-3p hsa-miR-1208 hsa-miR-122-5p hsa-miR-1224-3p hsa-miR-1225-5p hsa-miR-1226-3p hsa-miR-1227-3p hsa-miR-1227-5p hsa-miR-1228-3p hsa-miR-1229-5p hsa-miR-122b-3p hsa-miR-122b-5p hsa-miR-1233-3p hsa-miR-1234-3p hsa-miR-1236-3p hsa-miR-1238-3p hsa-miR-124-3p
hsa-miR-1247-3p hsa-miR-1249-3p hsa-miR-1249-5p hsa-miR-1250-3p hsa-miR-1252-3p hsa-miR-1257 hsa-miR-125a-3p hsa-miR-125a-5p hsa-miR-125b-5p hsa-miR-126-3p hsa-miR-126-5p hsa-miR-1260b hsa-miR-1262 hsa-miR-1264 hsa-miR-1267 hsa-miR-1270 hsa-miR-1271-5p hsa-miR-1273h-5p hsa-miR-1276 hsa-miR-1277-5p hsa-miR-128-1-5p hsa-miR-128-2-5p hsa-miR-128-3p hsa-miR-1281 hsa-miR-1283
hsa-miR-1284 hsa-miR-1289 hsa-miR-129-1-3p hsa-miR-129-2-3p hsa-miR-129-5p hsa-miR-1292-3p hsa-miR-1293 hsa-miR-1295b-3p hsa-miR-1296-3p hsa-miR-1297 hsa-miR-1299 hsa-miR-1301-3p hsa-miR-1303 hsa-miR-1304-3p hsa-miR-1307-3p hsa-miR-130a-3p hsa-miR-130b-3p hsa-miR-130b-5p hsa-miR-132-3p hsa-miR-1321 hsa-miR-133a-3p hsa-miR-133b hsa-miR-1343-3p hsa-miR-136-5p hsa-miR-137-3p
hsa-miR-138-2-3p hsa-miR-139-3p hsa-miR-140-3p hsa-miR-140-5p hsa-miR-141-5p hsa-miR-142-3p hsa-miR-142-5p hsa-miR-143-3p hsa-miR-143-5p hsa-miR-144-3p hsa-miR-145-5p hsa-miR-1468-3p hsa-miR-146a-5p hsa-miR-146b-5p hsa-miR-1470 hsa-miR-148a-3p hsa-miR-148b-3p hsa-miR-149-3p hsa-miR-149-5p hsa-miR-150-5p hsa-miR-152-3p hsa-miR-153-5p hsa-miR-154-5p hsa-miR-155-3p hsa-miR-155-5p
hsa-miR-15a-5p hsa-miR-15b-5p hsa-miR-16-2-3p hsa-miR-16-5p hsa-miR-17-3p hsa-miR-17-5p hsa-miR-181a-2-3p hsa-miR-181a-5p hsa-miR-181b-2-3p hsa-miR-181b-3p hsa-miR-181b-5p hsa-miR-181c-3p hsa-miR-181c-5p hsa-miR-181d-5p hsa-miR-182-5p hsa-miR-1827 hsa-miR-183-3p hsa-miR-183-5p hsa-miR-184 hsa-miR-185-3p hsa-miR-185-5p hsa-miR-186-3p hsa-miR-187-5p hsa-miR-188-5p hsa-miR-18a-5p
hsa-miR-1908-5p hsa-miR-1909-3p hsa-miR-190a-3p hsa-miR-191-5p hsa-miR-1910-3p hsa-miR-1910-5p hsa-miR-1914-3p hsa-miR-1914-5p hsa-miR-1915-3p hsa-miR-1915-5p hsa-miR-192-3p hsa-miR-192-5p hsa-miR-193b-3p hsa-miR-193b-5p hsa-miR-194-3p hsa-miR-195-3p hsa-miR-195-5p hsa-miR-196a-5p hsa-miR-196b-5p hsa-miR-197-3p hsa-miR-197-5p hsa-miR-1972 hsa-miR-1976 hsa-miR-198 hsa-miR-199a-3p
hsa-miR-199a-5p hsa-miR-199b-3p hsa-miR-19a-3p hsa-miR-19b-3p hsa-miR-203a-3p hsa-miR-203b-3p hsa-miR-204-3p hsa-miR-204-5p hsa-miR-205-3p hsa-miR-205-5p hsa-miR-20a-3p hsa-miR-20a-5p hsa-miR-20b-5p hsa-miR-21-3p hsa-miR-21-5p hsa-miR-210-3p hsa-miR-210-5p hsa-miR-211-5p hsa-miR-2113 hsa-miR-2115-3p hsa-miR-2115-5p hsa-miR-2116-3p hsa-miR-212-3p hsa-miR-212-5p hsa-miR-214-3p
hsa-miR-214-5p hsa-miR-215-5p hsa-miR-216a-3p hsa-miR-216a-5p hsa-miR-216b-3p hsa-miR-218-1-3p hsa-miR-218-5p hsa-miR-219a-2-3p hsa-miR-219b-3p hsa-miR-22-3p hsa-miR-221-3p hsa-miR-221-5p hsa-miR-222-3p hsa-miR-222-5p hsa-miR-223-5p hsa-miR-224-3p hsa-miR-224-5p hsa-miR-2276-3p hsa-miR-2276-5p hsa-miR-2277-3p hsa-miR-2278 hsa-miR-2355-3p hsa-miR-2392 hsa-miR-23a-3p hsa-miR-23a-5p
hsa-miR-23b-3p hsa-miR-23b-5p hsa-miR-24-3p hsa-miR-2467-3p hsa-miR-2467-5p hsa-miR-25-3p hsa-miR-2681-3p hsa-miR-26a-5p hsa-miR-26b-3p hsa-miR-26b-5p hsa-miR-27a-3p hsa-miR-27b-3p hsa-miR-27b-5p hsa-miR-296-3p hsa-miR-296-5p hsa-miR-297 hsa-miR-298 hsa-miR-299-3p hsa-miR-299-5p hsa-miR-29a-3p hsa-miR-29b-2-5p hsa-miR-29b-3p hsa-miR-29c-3p hsa-miR-300 hsa-miR-301a-3p
hsa-miR-301a-5p hsa-miR-301b-3p hsa-miR-301b-5p hsa-miR-302a-3p hsa-miR-302b-3p hsa-miR-302b-5p hsa-miR-302c-3p hsa-miR-302c-5p hsa-miR-302d-3p hsa-miR-302d-5p hsa-miR-302e hsa-miR-3065-5p hsa-miR-30a-5p hsa-miR-30b-3p hsa-miR-30b-5p hsa-miR-30c-1-3p hsa-miR-30c-2-3p hsa-miR-30c-5p hsa-miR-30d-5p hsa-miR-30e-5p hsa-miR-31-5p hsa-miR-3117-3p hsa-miR-3119 hsa-miR-3120-3p hsa-miR-3120-5p
hsa-miR-3121-3p hsa-miR-3122 hsa-miR-3124-3p hsa-miR-3124-5p hsa-miR-3125 hsa-miR-3128 hsa-miR-3129-5p hsa-miR-3130-3p hsa-miR-3132 hsa-miR-3133 hsa-miR-3134 hsa-miR-3135b hsa-miR-3136-5p hsa-miR-3140-3p hsa-miR-3140-5p hsa-miR-3143 hsa-miR-3145-3p hsa-miR-3148 hsa-miR-3150a-5p hsa-miR-3150b-3p hsa-miR-3150b-5p hsa-miR-3151-5p hsa-miR-3152-3p hsa-miR-3152-5p hsa-miR-3153
hsa-miR-3154 hsa-miR-3155a hsa-miR-3155b hsa-miR-3157-3p hsa-miR-3158-5p hsa-miR-3159 hsa-miR-3162-5p hsa-miR-3163 hsa-miR-3165 hsa-miR-3169 hsa-miR-3173-3p hsa-miR-3174 hsa-miR-3175 hsa-miR-3179 hsa-miR-3183 hsa-miR-3184-5p hsa-miR-3185 hsa-miR-3187-3p hsa-miR-3188 hsa-miR-3189-3p hsa-miR-3192-5p hsa-miR-3194-5p hsa-miR-3198 hsa-miR-32-5p hsa-miR-3200-3p
hsa-miR-3202 hsa-miR-320a-3p hsa-miR-324-3p hsa-miR-324-5p hsa-miR-326 hsa-miR-328-3p hsa-miR-329-3p hsa-miR-329-5p hsa-miR-330-3p hsa-miR-331-3p hsa-miR-335-3p hsa-miR-335-5p hsa-miR-338-3p hsa-miR-338-5p hsa-miR-339-5p hsa-miR-33a-5p hsa-miR-340-3p hsa-miR-340-5p hsa-miR-342-5p hsa-miR-345-3p hsa-miR-346 hsa-miR-34a-3p hsa-miR-34a-5p hsa-miR-3605-5p hsa-miR-3606-3p
hsa-miR-3606-5p hsa-miR-3609 hsa-miR-361-5p hsa-miR-3611 hsa-miR-3612 hsa-miR-3613-3p hsa-miR-3614-3p hsa-miR-3615 hsa-miR-3616-5p hsa-miR-3617-5p hsa-miR-3619-3p hsa-miR-3619-5p hsa-miR-362-3p hsa-miR-3620-3p hsa-miR-3622a-3p hsa-miR-3622b-3p hsa-miR-363-3p hsa-miR-363-5p hsa-miR-3646 hsa-miR-3650 hsa-miR-3652 hsa-miR-3659 hsa-miR-365a-3p hsa-miR-365a-5p hsa-miR-365b-3p
hsa-miR-365b-5p hsa-miR-3660 hsa-miR-3662 hsa-miR-3663-5p hsa-miR-3664-5p hsa-miR-3665 hsa-miR-3666 hsa-miR-3667-3p hsa-miR-3668 hsa-miR-367-3p hsa-miR-367-5p hsa-miR-3672 hsa-miR-3678-3p hsa-miR-3679-3p hsa-miR-3681-3p hsa-miR-3688-3p hsa-miR-3689a-3p hsa-miR-3689b-3p hsa-miR-3689c hsa-miR-3689d hsa-miR-369-3p hsa-miR-3692-3p hsa-miR-370-3p hsa-miR-3714 hsa-miR-371a-5p
hsa-miR-371b-5p hsa-miR-372-3p hsa-miR-372-5p hsa-miR-373-3p hsa-miR-373-5p hsa-miR-374a-5p hsa-miR-374b-5p hsa-miR-375-3p hsa-miR-376a-3p hsa-miR-376c-3p hsa-miR-377-3p hsa-miR-377-5p hsa-miR-378a-5p hsa-miR-381-3p hsa-miR-382-3p hsa-miR-383-3p hsa-miR-383-5p hsa-miR-3907 hsa-miR-3908 hsa-miR-3910 hsa-miR-3913-3p hsa-miR-3913-5p hsa-miR-3914 hsa-miR-3915 hsa-miR-3916
hsa-miR-3924 hsa-miR-3925-3p hsa-miR-3927-3p hsa-miR-3928-3p hsa-miR-3929 hsa-miR-3934-5p hsa-miR-3937 hsa-miR-3940-3p hsa-miR-3941 hsa-miR-3942-3p hsa-miR-3942-5p hsa-miR-3973 hsa-miR-3975 hsa-miR-3978 hsa-miR-410-3p hsa-miR-411-5p hsa-miR-421 hsa-miR-423-3p hsa-miR-423-5p hsa-miR-424-3p hsa-miR-424-5p hsa-miR-425-5p hsa-miR-4251 hsa-miR-4252 hsa-miR-4257
hsa-miR-4258 hsa-miR-4262 hsa-miR-4264 hsa-miR-4268 hsa-miR-4275 hsa-miR-4277 hsa-miR-4279 hsa-miR-4280 hsa-miR-4281 hsa-miR-4282 hsa-miR-4283 hsa-miR-4284 hsa-miR-4286 hsa-miR-4287 hsa-miR-4288 hsa-miR-4291 hsa-miR-4292 hsa-miR-4293 hsa-miR-4294 hsa-miR-4295 hsa-miR-4300 hsa-miR-4301 hsa-miR-4305 hsa-miR-4306 hsa-miR-4309
hsa-miR-4310 hsa-miR-4311 hsa-miR-4312 hsa-miR-4319 hsa-miR-432-5p hsa-miR-4324 hsa-miR-4325 hsa-miR-4327 hsa-miR-4328 hsa-miR-4329 hsa-miR-4418 hsa-miR-4420 hsa-miR-4423-5p hsa-miR-4425 hsa-miR-4428 hsa-miR-4430 hsa-miR-4432 hsa-miR-4435 hsa-miR-4436b-3p hsa-miR-4437 hsa-miR-4438 hsa-miR-4439 hsa-miR-4442 hsa-miR-4443 hsa-miR-4445-5p
hsa-miR-4448 hsa-miR-4451 hsa-miR-4452 hsa-miR-4453 hsa-miR-4454 hsa-miR-4455 hsa-miR-4458 hsa-miR-4465 hsa-miR-4468 hsa-miR-4469 hsa-miR-4470 hsa-miR-4473 hsa-miR-4476 hsa-miR-4478 hsa-miR-448 hsa-miR-4481 hsa-miR-4483 hsa-miR-4484 hsa-miR-4489 hsa-miR-4495 hsa-miR-4497 hsa-miR-449b-3p hsa-miR-4500 hsa-miR-4505 hsa-miR-4506
hsa-miR-450a-1-3p hsa-miR-450b-5p hsa-miR-4510 hsa-miR-4513 hsa-miR-4517 hsa-miR-4519 hsa-miR-451a hsa-miR-451b hsa-miR-452-5p hsa-miR-4520-2-3p hsa-miR-4522 hsa-miR-4524a-3p hsa-miR-4524b-3p hsa-miR-4526 hsa-miR-4528 hsa-miR-4530 hsa-miR-4531 hsa-miR-4533 hsa-miR-4534 hsa-miR-4536-5p hsa-miR-4537 hsa-miR-4538 hsa-miR-4539 hsa-miR-454-3p hsa-miR-455-3p
hsa-miR-4632-5p hsa-miR-4635 hsa-miR-4636 hsa-miR-4638-5p hsa-miR-4639-3p hsa-miR-4640-5p hsa-miR-4643 hsa-miR-4644 hsa-miR-4646-5p hsa-miR-4649-3p hsa-miR-4651 hsa-miR-4652-5p hsa-miR-4656 hsa-miR-466 hsa-miR-4660 hsa-miR-4663 hsa-miR-4664-5p hsa-miR-4665-3p hsa-miR-4666a-3p hsa-miR-4667-3p hsa-miR-4668-3p hsa-miR-4668-5p hsa-miR-4672 hsa-miR-4674 hsa-miR-4680-3p
hsa-miR-4680-5p hsa-miR-4681 hsa-miR-4683 hsa-miR-4684-3p hsa-miR-4684-5p hsa-miR-4685-3p hsa-miR-4685-5p hsa-miR-4686 hsa-miR-4690-5p hsa-miR-4691-3p hsa-miR-4691-5p hsa-miR-4693-3p hsa-miR-4696 hsa-miR-4697-3p hsa-miR-4698 hsa-miR-4699-3p hsa-miR-4699-5p hsa-miR-4700-3p hsa-miR-4701-3p hsa-miR-4701-5p hsa-miR-4703-5p hsa-miR-4706 hsa-miR-4708-3p hsa-miR-4709-3p hsa-miR-4709-5p
hsa-miR-4710 hsa-miR-4712-3p hsa-miR-4713-5p hsa-miR-4716-5p hsa-miR-4717-5p hsa-miR-4719 hsa-miR-4720-5p hsa-miR-4722-3p hsa-miR-4722-5p hsa-miR-4723-3p hsa-miR-4724-3p hsa-miR-4726-5p hsa-miR-4727-5p hsa-miR-4728-5p hsa-miR-4731-3p hsa-miR-4731-5p hsa-miR-4732-3p hsa-miR-4732-5p hsa-miR-4739 hsa-miR-4745-5p hsa-miR-4747-3p hsa-miR-4747-5p hsa-miR-4749-5p hsa-miR-4753-3p hsa-miR-4753-5p
hsa-miR-4755-3p hsa-miR-4756-3p hsa-miR-4756-5p hsa-miR-4757-5p hsa-miR-4759 hsa-miR-4760-3p hsa-miR-4761-3p hsa-miR-4761-5p hsa-miR-4762-3p hsa-miR-4768-3p hsa-miR-4768-5p hsa-miR-4769-3p hsa-miR-4770 hsa-miR-4772-3p hsa-miR-4772-5p hsa-miR-4774-3p hsa-miR-4778-3p hsa-miR-4778-5p hsa-miR-4779 hsa-miR-4781-3p hsa-miR-4782-5p hsa-miR-4783-5p hsa-miR-4784 hsa-miR-4786-3p hsa-miR-4786-5p
hsa-miR-4789-3p hsa-miR-4789-5p hsa-miR-4793-3p hsa-miR-4795-3p hsa-miR-4795-5p hsa-miR-4796-3p hsa-miR-4797-3p hsa-miR-4799-3p hsa-miR-4801 hsa-miR-4802-5p hsa-miR-4803 hsa-miR-483-3p hsa-miR-483-5p hsa-miR-484 hsa-miR-485-5p hsa-miR-486-3p hsa-miR-490-3p hsa-miR-490-5p hsa-miR-493-5p hsa-miR-495-3p hsa-miR-497-5p hsa-miR-498-5p hsa-miR-4999-3p hsa-miR-5002-3p hsa-miR-5003-3p
hsa-miR-5007-3p hsa-miR-500a-3p hsa-miR-500a-5p hsa-miR-500b-3p hsa-miR-501-3p hsa-miR-5010-3p hsa-miR-5011-5p hsa-miR-502-3p hsa-miR-503-3p hsa-miR-504-3p hsa-miR-5047 hsa-miR-506-3p hsa-miR-506-5p hsa-miR-508-5p hsa-miR-5087 hsa-miR-5088-3p hsa-miR-5089-5p hsa-miR-509-3-5p hsa-miR-509-3p hsa-miR-509-5p hsa-miR-5090 hsa-miR-5093 hsa-miR-5094 hsa-miR-510-3p hsa-miR-511-3p
hsa-miR-512-3p hsa-miR-513a-3p hsa-miR-513b-5p hsa-miR-513c-3p hsa-miR-515-5p hsa-miR-516a-3p hsa-miR-516b-3p hsa-miR-516b-5p hsa-miR-5186 hsa-miR-518a-5p hsa-miR-518c-5p hsa-miR-5192 hsa-miR-5193 hsa-miR-5194 hsa-miR-5195-3p hsa-miR-5196-5p hsa-miR-5197-3p hsa-miR-519a-3p hsa-miR-519b-3p hsa-miR-519c-3p hsa-miR-519d-3p hsa-miR-519d-5p hsa-miR-519e-5p hsa-miR-520a-3p hsa-miR-520b-3p
hsa-miR-520c-3p hsa-miR-520d-3p hsa-miR-520d-5p hsa-miR-520e-3p hsa-miR-520f-3p hsa-miR-520g-3p hsa-miR-520h hsa-miR-522-3p hsa-miR-524-5p hsa-miR-526b-3p hsa-miR-526b-5p hsa-miR-527 hsa-miR-532-3p hsa-miR-532-5p hsa-miR-539-5p hsa-miR-541-5p hsa-miR-542-3p hsa-miR-544a hsa-miR-545-3p hsa-miR-545-5p hsa-miR-548a-3p hsa-miR-548ac hsa-miR-548ad-3p hsa-miR-548ae-3p hsa-miR-548ah-3p
hsa-miR-548ah-5p hsa-miR-548aj-3p hsa-miR-548aj-5p hsa-miR-548am-3p hsa-miR-548ao-5p hsa-miR-548aq-3p hsa-miR-548ar-3p hsa-miR-548av-3p hsa-miR-548aw hsa-miR-548ax hsa-miR-548az-3p hsa-miR-548az-5p hsa-miR-548b-3p hsa-miR-548bb-3p hsa-miR-548c-3p hsa-miR-548d-3p hsa-miR-548e-3p hsa-miR-548e-5p hsa-miR-548f-3p hsa-miR-548f-5p hsa-miR-548g-3p hsa-miR-548g-5p hsa-miR-548h-3p hsa-miR-548j-3p hsa-miR-548n
hsa-miR-548p hsa-miR-548s hsa-miR-548t-5p hsa-miR-548x-3p hsa-miR-548x-5p hsa-miR-548z hsa-miR-550b-2-5p hsa-miR-551b-5p hsa-miR-5571-5p hsa-miR-5579-3p hsa-miR-5579-5p hsa-miR-558 hsa-miR-5580-5p hsa-miR-5582-3p hsa-miR-5583-3p hsa-miR-5584-3p hsa-miR-5584-5p hsa-miR-5585-5p hsa-miR-5586-3p hsa-miR-5587-5p hsa-miR-5588-5p hsa-miR-5589-5p hsa-miR-5590-3p hsa-miR-5590-5p hsa-miR-5591-5p
hsa-miR-561-5p hsa-miR-564 hsa-miR-567 hsa-miR-5680 hsa-miR-5681a hsa-miR-5682 hsa-miR-5688 hsa-miR-5689 hsa-miR-569 hsa-miR-5690 hsa-miR-5692a hsa-miR-5692b hsa-miR-5692c hsa-miR-5693 hsa-miR-5695 hsa-miR-5696 hsa-miR-5697 hsa-miR-5698 hsa-miR-5702 hsa-miR-5706 hsa-miR-571 hsa-miR-573 hsa-miR-5739 hsa-miR-574-5p hsa-miR-5787
hsa-miR-579-3p hsa-miR-580-5p hsa-miR-582-3p hsa-miR-582-5p hsa-miR-583 hsa-miR-585-5p hsa-miR-586 hsa-miR-588 hsa-miR-590-3p hsa-miR-590-5p hsa-miR-591 hsa-miR-593-3p hsa-miR-593-5p hsa-miR-602 hsa-miR-603 hsa-miR-605-3p hsa-miR-605-5p hsa-miR-6073 hsa-miR-6074 hsa-miR-6077 hsa-miR-608 hsa-miR-6083 hsa-miR-6085 hsa-miR-6086 hsa-miR-6088
hsa-miR-609 hsa-miR-6090 hsa-miR-6124 hsa-miR-6127 hsa-miR-6129 hsa-miR-6130 hsa-miR-6131 hsa-miR-6132 hsa-miR-6133 hsa-miR-6134 hsa-miR-615-3p hsa-miR-616-5p hsa-miR-6165 hsa-miR-617 hsa-miR-619-5p hsa-miR-620 hsa-miR-624-3p hsa-miR-627-3p hsa-miR-628-5p hsa-miR-629-5p hsa-miR-632 hsa-miR-633 hsa-miR-634 hsa-miR-636 hsa-miR-640
hsa-miR-641 hsa-miR-642a-3p hsa-miR-642a-5p hsa-miR-642b-3p hsa-miR-645 hsa-miR-646 hsa-miR-648 hsa-miR-6499-3p hsa-miR-650 hsa-miR-6500-3p hsa-miR-6501-3p hsa-miR-6501-5p hsa-miR-6502-3p hsa-miR-6503-3p hsa-miR-6504-3p hsa-miR-6506-5p hsa-miR-6507-3p hsa-miR-6507-5p hsa-miR-6508-3p hsa-miR-6509-3p hsa-miR-651-3p hsa-miR-6510-5p hsa-miR-6511a-5p hsa-miR-6511b-5p hsa-miR-6512-3p
hsa-miR-6513-3p hsa-miR-6513-5p hsa-miR-6514-3p hsa-miR-6514-5p hsa-miR-6515-3p hsa-miR-6515-5p hsa-miR-6516-3p hsa-miR-6516-5p hsa-miR-652-3p hsa-miR-653-3p hsa-miR-653-5p hsa-miR-657 hsa-miR-659-3p hsa-miR-660-3p hsa-miR-661 hsa-miR-663a hsa-miR-664a-3p hsa-miR-664b-3p hsa-miR-665 hsa-miR-670-3p hsa-miR-670-5p hsa-miR-671-5p hsa-miR-6715b-3p hsa-miR-6716-5p hsa-miR-6719-3p
hsa-miR-6720-5p hsa-miR-6722-3p hsa-miR-6726-5p hsa-miR-6727-3p hsa-miR-6729-3p hsa-miR-6730-3p hsa-miR-6731-5p hsa-miR-6732-5p hsa-miR-6733-5p hsa-miR-6734-3p hsa-miR-6734-5p hsa-miR-6735-5p hsa-miR-6736-3p hsa-miR-6736-5p hsa-miR-6737-5p hsa-miR-6738-5p hsa-miR-6739-5p hsa-miR-6741-3p hsa-miR-6741-5p hsa-miR-6742-3p hsa-miR-6742-5p hsa-miR-6744-3p hsa-miR-6745 hsa-miR-6746-5p hsa-miR-6747-3p
hsa-miR-6747-5p hsa-miR-6748-3p hsa-miR-6748-5p hsa-miR-6749-3p hsa-miR-675-3p hsa-miR-675-5p hsa-miR-6751-3p hsa-miR-6752-3p hsa-miR-6753-3p hsa-miR-6756-5p hsa-miR-6757-3p hsa-miR-6757-5p hsa-miR-6758-3p hsa-miR-6758-5p hsa-miR-6759-5p hsa-miR-676-3p hsa-miR-6760-3p hsa-miR-6760-5p hsa-miR-6761-5p hsa-miR-6762-5p hsa-miR-6764-5p hsa-miR-6765-3p hsa-miR-6766-5p hsa-miR-6768-3p hsa-miR-6768-5p
hsa-miR-6769a-5p hsa-miR-6769b-3p hsa-miR-6769b-5p hsa-miR-6771-3p hsa-miR-6771-5p hsa-miR-6772-3p hsa-miR-6772-5p hsa-miR-6774-5p hsa-miR-6775-5p hsa-miR-6776-5p hsa-miR-6777-5p hsa-miR-6778-3p hsa-miR-6779-3p hsa-miR-6779-5p hsa-miR-6780a-3p hsa-miR-6780a-5p hsa-miR-6782-3p hsa-miR-6782-5p hsa-miR-6783-3p hsa-miR-6783-5p hsa-miR-6784-5p hsa-miR-6785-3p hsa-miR-6785-5p hsa-miR-6787-5p hsa-miR-6788-5p
hsa-miR-6789-3p hsa-miR-6790-3p hsa-miR-6791-3p hsa-miR-6791-5p hsa-miR-6792-3p hsa-miR-6793-5p hsa-miR-6794-3p hsa-miR-6796-3p hsa-miR-6797-5p hsa-miR-6799-5p hsa-miR-6800-3p hsa-miR-6801-3p hsa-miR-6801-5p hsa-miR-6804-3p hsa-miR-6804-5p hsa-miR-6807-5p hsa-miR-6808-5p hsa-miR-6809-3p hsa-miR-6809-5p hsa-miR-6810-3p hsa-miR-6811-3p hsa-miR-6811-5p hsa-miR-6812-3p hsa-miR-6812-5p hsa-miR-6813-3p
hsa-miR-6813-5p hsa-miR-6814-5p hsa-miR-6817-3p hsa-miR-6817-5p hsa-miR-6818-3p hsa-miR-6818-5p hsa-miR-6819-3p hsa-miR-6819-5p hsa-miR-6821-3p hsa-miR-6825-5p hsa-miR-6826-5p hsa-miR-6827-3p hsa-miR-6827-5p hsa-miR-6829-3p hsa-miR-6830-5p hsa-miR-6831-5p hsa-miR-6832-5p hsa-miR-6833-3p hsa-miR-6835-5p hsa-miR-6836-3p hsa-miR-6836-5p hsa-miR-6837-3p hsa-miR-6837-5p hsa-miR-6838-5p hsa-miR-6839-3p
hsa-miR-6840-3p hsa-miR-6841-3p hsa-miR-6842-3p hsa-miR-6843-3p hsa-miR-6844 hsa-miR-6845-3p hsa-miR-6845-5p hsa-miR-6847-3p hsa-miR-6847-5p hsa-miR-6848-3p hsa-miR-6849-3p hsa-miR-6851-5p hsa-miR-6852-5p hsa-miR-6855-3p hsa-miR-6856-5p hsa-miR-6857-3p hsa-miR-6858-3p hsa-miR-6859-3p hsa-miR-6859-5p hsa-miR-6864-3p hsa-miR-6865-3p hsa-miR-6866-3p hsa-miR-6867-3p hsa-miR-6867-5p hsa-miR-6868-3p
hsa-miR-6868-5p hsa-miR-6869-5p hsa-miR-6873-3p hsa-miR-6873-5p hsa-miR-6875-5p hsa-miR-6876-5p hsa-miR-6877-3p hsa-miR-6878-3p hsa-miR-6878-5p hsa-miR-6879-5p hsa-miR-6880-5p hsa-miR-6881-3p hsa-miR-6881-5p hsa-miR-6882-3p hsa-miR-6883-5p hsa-miR-6884-3p hsa-miR-6884-5p hsa-miR-6885-3p hsa-miR-6886-3p hsa-miR-6888-3p hsa-miR-6889-5p hsa-miR-6890-3p hsa-miR-6891-5p hsa-miR-6892-3p hsa-miR-6893-3p
hsa-miR-6893-5p hsa-miR-6894-3p hsa-miR-6894-5p hsa-miR-6895-3p hsa-miR-7-1-3p hsa-miR-7-2-3p hsa-miR-7-5p hsa-miR-7106-5p hsa-miR-7107-3p hsa-miR-7107-5p hsa-miR-7108-3p hsa-miR-7109-3p hsa-miR-711 hsa-miR-7110-3p hsa-miR-7111-3p hsa-miR-7112-5p hsa-miR-7113-3p hsa-miR-7113-5p hsa-miR-7114-3p hsa-miR-7151-3p hsa-miR-7154-3p hsa-miR-7156-3p hsa-miR-7157-5p hsa-miR-7158-5p hsa-miR-7160-5p
hsa-miR-7162-5p hsa-miR-744-3p hsa-miR-744-5p hsa-miR-758-3p hsa-miR-759 hsa-miR-760 hsa-miR-761 hsa-miR-764 hsa-miR-765 hsa-miR-766-3p hsa-miR-766-5p hsa-miR-769-5p hsa-miR-7703 hsa-miR-7704 hsa-miR-7843-3p hsa-miR-7843-5p hsa-miR-7846-3p hsa-miR-7847-3p hsa-miR-7851-3p hsa-miR-7855-5p hsa-miR-7977 hsa-miR-802 hsa-miR-8053 hsa-miR-8060 hsa-miR-8062
hsa-miR-8063 hsa-miR-8065 hsa-miR-8068 hsa-miR-8073 hsa-miR-8076 hsa-miR-8077 hsa-miR-8080 hsa-miR-8082 hsa-miR-8083 hsa-miR-8085 hsa-miR-8485 hsa-miR-873-5p hsa-miR-874-3p hsa-miR-874-5p hsa-miR-877-3p hsa-miR-885-3p hsa-miR-887-5p hsa-miR-889-3p hsa-miR-891a-3p hsa-miR-891b hsa-miR-9-5p hsa-miR-920 hsa-miR-922 hsa-miR-92a-2-5p hsa-miR-92a-3p
hsa-miR-92b-3p hsa-miR-93-3p hsa-miR-93-5p hsa-miR-936 hsa-miR-937-5p hsa-miR-938 hsa-miR-939-3p hsa-miR-940 hsa-miR-942-5p hsa-miR-944 hsa-miR-9500 hsa-miR-96-5p hsa-miR-98-3p hsa-miR-98-5p
